Organism: Danio rerio
Source: Alliance of Genome Resources disease annotations
Evidence codes: IEA electronic annotation

Associated genes (39):
- gsr (glutathione-disulfide reductase): marker via orthology, IEA based on Gsr (Rno)
- clockb (clock circadian regulator b): implicated via orthology, IEA based on Clock (Mmu)
- tfap2a (transcription factor AP-2 alpha): implicated via orthology, IEA based on TfAP-2 (Dme)
- bdnf (brain derived neurotrophic factor): marker via orthology, IEA based on Bdnf (Rno)
- ins (preproinsulin): implicated via orthology, IEA based on Ilp5 (Dme)
- pomca (proopiomelanocortin a): marker via orthology, IEA based on Pomc (Rno)
- nf1a (neurofibromin 1a): implicated via orthology, IEA based on Nf1 (Dme)
- adrb1 (adrenoceptor beta 1): implicated via orthology, IEA based on ADRB1 (Hsa)
- ngb (neuroglobin): marker via orthology, IEA based on Ngb (Rno)
- tfap2b (transcription factor AP-2 beta): implicated via orthology, IEA based on TfAP-2 (Dme)
- ctsh (cathepsin H): marker via orthology, IEA based on Ctsh (Rno)
- eef2l2 (eukaryotic translation elongation factor 2, like 2): marker via orthology, IEA based on Eef2 (Rno)
- dlat (dihydrolipoamide S-acetyltransferase (E2 component of pyruvate dehydrogenase complex)): marker via orthology, IEA based on Dlat (Rno)
- eef2b (eukaryotic translation elongation factor 2b): marker via orthology, IEA based on Eef2 (Rno)
- ghrh (growth hormone releasing hormone): marker via orthology, IEA based on Ghrh (Rno)
- zgc:194981 (zgc:194981): marker via orthology, IEA based on Cst3 (Rno)
- drd1b (dopamine receptor D1b): marker via orthology, IEA based on Drd1 (Rno)
- map2k4b (mitogen-activated protein kinase kinase 4b): marker via orthology, IEA based on Map2k4 (Rno)
- bhlhe41 (basic helix-loop-helix family, member e41): implicated via orthology, IEA based on BHLHE41 (Hsa)
- map2k4a (mitogen-activated protein kinase kinase 4a): marker via orthology, IEA based on Map2k4 (Rno)
- tfap2e (transcription factor AP-2 epsilon): implicated via orthology, IEA based on TfAP-2 (Dme)
- igf1ra (insulin like growth factor 1a receptor): implicated via orthology, IEA based on InR (Dme)
- pomcb (proopiomelanocortin b): marker via orthology, IEA based on Pomc (Rno)
- npy (neuropeptide Y): marker via orthology, IEA based on Npy (Rno)
- bace1 (beta-secretase 1): marker via orthology, IEA based on Bace1 (Rno)
- grin2ba (glutamate ionotropic receptor NMDA type subunit 2B a): marker via orthology, IEA based on Grin2b (Rno)
- insra (insulin receptor a): implicated via orthology, IEA based on InR (Dme)
- igf1rb (insulin like growth factor 1b receptor): implicated via orthology, IEA based on InR (Dme)
- insrb (insulin receptor b): implicated via orthology, IEA based on InR (Dme)
- tfap2c (transcription factor AP-2 gamma (activating enhancer binding protein 2 gamma)): implicated via orthology, IEA based on TfAP-2 (Dme)
- insb (preproinsulin b): implicated via orthology, IEA based on Ilp5 (Dme)
- crhb (corticotropin releasing hormone b): marker via orthology, IEA based on Crh (Rno)
- ghrhrl (growth hormone releasing hormone receptor, like): marker via orthology, IEA based on Ghrhr (Rno)
- edn3b (endothelin 3b): implicated via orthology, IEA based on EDN3 (Hsa)
- nampt4.1 (nicotinamide phosphoribosyltransferase 4, tandem duplicate 1): marker via orthology, IEA based on Nampt (Rno)
- grin2bb (glutamate ionotropic receptor NMDA type subunit 2B b): marker via orthology, IEA based on Grin2b (Rno)
- clocka (clock circadian regulator a): implicated via orthology, IEA based on Clock (Mmu)
- tfap2d (transcription factor AP-2 delta (activating enhancer binding protein 2 delta)): implicated via orthology, IEA based on TfAP-2 (Dme)
- nf1b (neurofibromin 1b): implicated via orthology, IEA based on Nf1 (Dme)

Further genes annotated to more specific terms (141):
crp3 ednrab mhc2dgb nr3c1 sftpba btbd9 csnk1db hmox1a mhc2dcb crp7 lbx1a cyba ccl35.2 csnk1e vdrb ccl38.6 cd40lg cysltr2b mhc2dga apcs pknox2 mhc2daa tardbpa cry3a per3
per2 edn1 htr2aa ctss1 neflb tacr1a il10 tph2 ccl38.1 ptx3b il6 crp5 bmp7a meis3 lepa hmox1b slc6a4b il1b ngfa tacr1b mapta lgi1b lepb maptb ptprdb
slc9a3.1 serpine1 tardbpb myo1ha gc il6r ptx3a tnfrsf1a atxn3 cxcl8b.3 appb aanat1 si:busm1-194e12.8 ctss2.1 tnfa ptgs2b hbba2 ngfb bmp7b mir146a mhc2dbb ntrk1 pknox1.1 prnpa il1rl1
nefla rela glra1 chkb slc11a2 cry1a meis2a phox2bb tbp vdra ccl35.1 ltc4s mhc2dab ednraa aanat2 tac1 timeless phox2ba slc6a4a lbx1b slc9a3.2 chrna2b cysltr1 nos2a htr2ab
pknox1.2 csnk1a1 tlx3b crp6 prnpb lepr cry1b nrg1 dnmt1 ctss2.2 icam3 meis1b cnp tfa tnfb sftpbb adipoqb csnk1da cry3b ptgs2a nos2b mmp9 mhc2d8.45b1 myo1hb hcrtr2
appa ace adipoqa s100b zgc:123107 pla2g7 chrna2a drd3 meis1a hcrt ctssl lgi1a cysltr2a crp4 hp ghrl

Disease: sleep disorder
A disease of mental health that involves disruption of sleep patterns.
Identifier: DOID:535
Synonyms: long sleeper syndrome; non-organic sleep disorder; sleep disorders; Sleep Related Neurogenic Tachypnea; Sleep Wake Disorder; sleep wake disorders
Parent terms: is a disease of mental health; is a Neurologic Manifestations
Child terms with annotated genes: advanced sleep phase syndrome (13); familial temporal lobe epilepsy 1 (2); bruxism (2); Dyssomnias (139); Parasomnias (16)
